stomach non-glandular epithelium hyperkeratosis
Mus musculus, Mouse Genome Informatics, Mammalian Phenotype annotations of single-gene genotypes

abnormal thickening of the stratum corneum in the stratified squamous epithelium lining the distinct rodent non-glandular region of the stomach, i.e. the forestomach (aka anterior or proximal stomach); hyperkeratosis frequently accompanies epithelial hyperplasia

Identifier: MP:0014085
Synonyms: anterior stomach epithelium hyperkeratosis; antrum cardiacum epithelium hyperkeratosis; forestomach epithelium hyperkeratosis; non-glandular stomach epithelium hyperkeratosis; proximal stomach epithelium hyperkeratosis; stomach cardiac antrum epithelium hyperkeratosis
Parent terms: is a abnormal stomach non-glandular epithelium morphology

Genes whose perturbation gives this phenotype (1):
- Cntn1 (contactin 1): Cntn1<usl>/Cntn1<usl>
